# fumarate hydratase activity

Organism: Escherichia coli K-12
Source: Gene Ontology annotations
Aspect: molecular function
Evidence codes: EXP inferred from experiment; IBA biological aspect of ancestor; IDA direct assay; IEA electronic annotation; NAS non-traceable author statement

Catalysis of the reaction: (S)-malate = fumarate + H2O.

Genes annotated directly (6):
- fumA (fumarase A): enables, IDA PMID:11133938; IDA PMID:1329945; IDA PMID:23405168; NAS PMID:8203917; 3 more
- fumB (fumarase B): enables, IDA PMID:23405168; IDA PMID:8226748; IEA; IBA
- fumC (fumarase C): enables, IDA PMID:1917897; IDA PMID:3282546; IDA PMID:8496960; IEA; 1 more
- fumD (fumarase D): enables, IDA PMID:27914785; IDA PMID:27941785; IEA
- fumE (fumarase E): enables, IDA PMID:27941785; IEA
- ttdA (L(+)-tartrate dehydratase subunit alpha): enables, IBA

Identifier: GO:0004333
Parent terms: is a hydro-lyase activity
